DiGeorge syndrome
Saccharomyces cerevisiae S288C, Alliance of Genome Resources disease annotations

A syndrome that has material basis in a large deletion of the chromosome 22q11.2 region which includes the DGS gene needed for development of the thymus and related glands with subsequent lack of T-cell production.

Identifier: DOID:11198
Synonyms: 22q11.2 deletion syndrome; 22q11.2DS; autosomal dominant Opitz G Bbb syndrome; chromosome 22q11.2 deletion syndrome; DGS; DiGeorge's syndrome
Parent terms: is a autosomal dominant disease; is a 22q11 Deletion Syndrome
Evidence codes: IEA electronic annotation

Associated genes (9):
- MRX20 (Mrx20p): implicated via orthology, IEA based on sea (Dme)
- MRPL10 (mitochondrial 54S ribosomal protein uL15m MRPL10): implicated via orthology, IEA based on mRpL15 (Dme)
- UFD1 (polyubiquitin-binding protein UFD1): implicated via orthology, IEA based on UFD1 (Hsa)
- DCK1 (guanine nucleotide exchange factor DCK1): implicated via orthology, IEA based on Dock1 (Mmu)
- CTP1 (Ctp1p): implicated via orthology, IEA based on sea (Dme)
- ALD5 (aldehyde dehydrogenase (NAD(P)(+)) ALD5): implicated via orthology, IEA based on Aldh1a2 (Mmu)
- ALD4 (aldehyde dehydrogenase (NADP(+)) ALD4): implicated via orthology, IEA based on Aldh1a2 (Mmu)
- SAS3 (histone acetyltransferase): implicated via orthology, IEA based on Kat6a (Mmu)
- ALD6 (aldehyde dehydrogenase (NADP(+)) ALD6): implicated via orthology, IEA based on Aldh1a2 (Mmu)
